Organism: Caenorhabditis elegans
Source: Alliance of Genome Resources curated wild-type expression

Genes expressed here (2):
- egl-18 (Putative transcription factor egl-18): (Nematoda Life Stage, in situ reporter) PMID:11532911
- elt-6 (Transcription factor elt-6): (Nematoda Life Stage, in situ reporter) PMID:11532911

Structure: ABalpapapp
embryonic cell
Identifier: WBbt:0006456
Parent terms: is a embryonic cell
